Organism: Homo sapiens
Source: Harmonizome dataset COSMIC Cell Line Gene CNV Profiles
Set type: cell line
Association: gene-cell line associations by copy number variation of gene across cell lines
Measurement: copy number variation by microarray

Low copy number (2):
TRAC, TARP

Gene list: P12-ICHIKAWA
Human T cell leukemia; established from the peripheral blood of a 7-year-old boy with acute lymphoblastic leukemia (ALL). (BRENDA Tissue and Enzyme Source Ontology, BTO_0002839)
